# Inflammation mediated by chemokine and cytokine signaling pathway

Organism: Rattus norvegicus
Source: PANTHER Pathway, Enrichment Map gene sets
Note: members projected from human orthologs

Genes (154):
Acta1 Actb Actbl2 Actc1 Actg1 Actg2 Adcy2 Adcy5 Adcy6 Akt1 Akt2 Akt3 Araf Arpc1a Arpc1b Arpc2 Arpc3 Arpc4 Arpc5 Camk2a Camk2d Cask Ccl11 Ccl12 Ccl2
Ccl20 Ccl21 Ccl22 Ccl3 Ccl4 Ccl5 Ccl7 Ccr1 Ccr10 Ccr2 Ccr3 Ccr4 Ccr5 Ccr6 Ccr7 Ccr8 Ccr9 Ccrl2 Chuk Col12a1 Col14a1 Col6a2 Cx3cl1 Cx3cr1 Cxcl10
Cxcr1 Cxcr2 Cxcr3 Cxcr4 Cxcr5 Fpr1 Fpr3 Gna11 Gna14 Gnai1 Gnai2 Gnai3 Gnao1 Gnaq Gnb3 Gng10 Gng12 Gng3 Gng5 Gng7 Gng8 Grap Ifnar1 Ifng Ikbkb
Il2 Itgal Itgb1 Itgb7 Itpr1 Itpr2 Itpr3 Jak2 Jun Junb Jund Kras Ltb4r2 Mapk1 Mapk3 Myh10 Myh11 Myh2 Myh3 Myh4 Myh6 Myh7 Myh7b Myh8 Myh9
Mylk Mylk2 Mylk3 Myo3b Nfat5 Nfatc2 Nfatc3 Nfatc4 Nfkb2 Nras Pak1 Pak2 Pak3 Pak4 Pak5 Pak6 Pdpk1 Pf4 Pik3cb Pik3cd Pik3cg Plcb1 Plcb2 Plcb3 Plcb4
Plcd1 Plcd4 Plce1 Plcg1 Plcg2 Plcl1 Plcz1 Prex1 Prkaca Prkacb Prkcb Prkce Prkcz Prkx Ptk2b Rac1 Rac2 Raf1 Rela Rhoa Rhoc Rhog Rras Shc1 Sos1
Stat3 Vav1 Vwf Xcr1

Identifier: P00031
